# MED21

Organism: Homo sapiens
Source: Harmonizome dataset Pathway Commons Protein-Protein Interactions
Set type: interacting protein
Association: protein-protein associations from low-throughput or high-throughput protein-protein interaction data
Measurement: association by data aggregation

mediator complex subunit 21. This gene encodes a member of the mediator complex subunit 21 family. The encoded protein interacts with the human RNA polymerase II holoenzyme and is involved in transcriptional regulation of RNA polymerase II transcribed genes. A pseudogene of this gene is located on chromosome 8. Alternative splicing results in multiple transcript variants. [provided by RefSeq, Nov 2012] (NCBI Entrez Gene Database, 9412)

Genes (210):
MED17 MED8 PNN CLU CDK7 TTN GCN1 HERC2 TAF2 LMNA RANGAP1 POLR2B VDR MED11 VAV2 MED15 MED13L DDX50 UBC GTF2E2 CREBBP EEF1A1 DCD CCNC MED22
MED13 SREBF1 MED4 BAG2 NOLC1 EXOC4 ZBTB9 ANAPC2 DIMT1 CDK9 THRA HSPA9 ESR1 ACIN1 ZSCAN1 KPNA4 MED16 P4HB HAUS7 NPM1 MED18 NONO NOP56 GTF2H4 SKP1
PPIG RUVBL1 NOP58 MED20 AZGP1 DDX20 ARC POLR2G PIP HNRNPF NUMA1 MED7 KAT2B DNM2 TAF1 HDAC6 AFF1 RSL1D1 POLR2I DNAJA1 HNF4A SMC4 SMARCC1 CDK19 RBM39
DDX31 TAF4B EAF2 MED26 GTF2A1 ERC1 MSH6 MED29 PCBD2 CCAR1 POLR2D AFF4 HTT KPNA2 TARBP2 MED25 APOD PTBP1 SMARCA2 PRP4K CCT4 BTF3 UBR5 TAF15 TMPO
LUC7L3 EIF4A1 ELOA TTK HSPD1 ANAPC1 TAF10 HNRNPM TUBB ZC3H13 SMARCC2 TRIM27 MED30 CDK11B SNRPD1 POLR2J ELL2 TFG MED31 ELL3 TAF13 ESR2 TCERG1 MED10 GTF2F1
SMARCE1 ACTL6A ELL U2SURP TBP UBB SMARCB1 POLR2A ELAVL1 RNPS1 AHCTF1 TARDBP CBX4 RECQL5 GPN3 AIFM1 MED14 SRSF3 CDC23 MED27 CHD9 ZNF281 POLR2L DDB1 GTF2B
ANAPC5 CCNT1 TAF3 TP53 TAF9 MED28 PRPF19 THRB MED6 DDX39B DNALI1 UBTF TCOF1 TAF8 KANSL3 PPARGC1A TAF5 MED19 CDK8 SMN2 MED9 HSPA1L FBL GTF2E1 POLR2K
ZCCHC10 RPAP2 SMARCD1 POLR2C IPO4 EAF1 CCNT2 MED1 POLR2E MYBBP1A NOC4L P3H1 TAF7 DDX3X MED23 POLR2H CCT3 ACTA1 DDX52 NOL8 SMARCA4 POLR2F FBXW7 DDX21 MED24
TRMT112 HCFC1 TAF6 TAF11 DICER1 MED12 BRCA1 TMLHE TAF4 CMSS1

Link: http://www.ncbi.nlm.nih.gov/gene/9412
